Organism: Gallus gallus
Source: Gene Ontology annotations
Aspect: molecular function
Evidence codes: IBA biological aspect of ancestor; IEA electronic annotation

Genes annotated directly (1):
- SHMT1: enables, IEA; IBA

GO term: glycine hydroxymethyltransferase activity
Catalysis of the reaction: (6R)-5,10-methylene-5,6,7,8-tetrahydrofolate + glycine + H2O = (6S)-5,6,7,8-tetrahydrofolate + L-serine.
Identifier: GO:0004372
Parent terms: is a hydroxymethyl-, formyl- and related transferase activity
